atherosclerosis
Homo sapiens, Harmonizome dataset DISEASES Text-mining Gene-Disease Association Evidence Scores

A thickening and loss of elasticity of the walls of ARTERIES that occurs with formation of ATHEROSCLEROTIC PLAQUES within the ARTERIAL INTIMA. (Experimental Factor Ontology, EFO_0003914)

Set type: disease
Association: gene-disease associations from automated text-mining of biomedical literature
Measurement: association by text-mining

Genes (1044):
APOE, APOB, CRP, LDLR, VCAM1, LPA, APOA1, SCARB1, ABCA1, ICAM1, CCL2, CETP, PON1, COG2, NOS3, INS, OLR1, SCARB2, SELE, CD36, LPL, IL6, ACE, TNF, ABCG1,
PPARG, PPARA, SELP, LCAT, VWF, PLG, SERPINE1, DECR1, MMP9, F3, ALB, LEP, CD40LG, PLA2G7, TLR4, SOD2, APOA2, HSPD1, RETN, PLTP, APOC3, HMGCR, EDN1, PLAT, IL1B,
PLA2G1B, THBD, MPO, AKT1, FABP4, MMP2, CD40, CCR2, LIPG, GPX1, CAT, KNG1, CD68, ATP1A1, AGER, GPX4, GPX5, CYP7A1, PON2, JUN, HMOX1, PDGFB, CYBA, TGFB1, ABCG5,
TLR2, SERPINC1, PCSK9, MTHFR, NR1H3, SPP1, CXCL8, F7, TNFRSF11B, CX3CR1, PON3, SOAT1, ITGA2B, MMP1, NAMPT, PTGS2, CST3, ALOX5, UTS2, BGN, FN1, ABCG8, NOX1, NOX4, IGF1,
AHSG, ESAM, APOH, NFKBIA, SREBF1, IL10, GJA4, MTTP, MBTPS1, SREBF2, CEL, CD4, MAPK3, CADM1, AGTR1, MMP3, PF4, PLA2G10, CTSS, IL18, KLF2, CAV1, TFPI, FGF2, RAC3,
RAC1, PPBP, HCAR2, LOX, SIRT1, CCR5, PLA2G2A, CMA1, AGT, APOM, NR1H4, TIMP1, ITGAM, MYOCD, EGR1, SAA1, CXCL16, PCDH8, EDNRA, CX3CL1, F2, PGF, F2R, LIPC, SCD,
CYP27A1, ESR1, AAAS, NPC1L1, F8, VCAN, ANXA5, REN, MAPK8, ELANE, VEGFA, GOT2, FDFT1, HP, CASP3, HPR, FTH1, TAGLN, SELPLG, HBEGF, MIF, SEBOX, FTL, MGAM, CSN1S1,
HBA2, CD79A, PLAU, ALOX5AP, MGP, APOA5, GHRL, NPR1, SOD3, SRC, APOA4, FOS, CDH5, MMP12, PLGLB1, SCARF1, NOS2, DUOX1, ALOX15, HBA1, IL1A, PDGFA, PPARD, GUCY2C, SERPIND1,
ANGPTL3, HMGB1, DUOX2, GGT1, CBS, SELL, PTGIR, TNNT2, SERPINA12, LIPE, CCL5, PTH, HSPA4, MAPK14, PCNA, APOC1, CXCL12, SOAT2, MYD88, MMP14, CCL13, FGF1, KDR, KL, DCN,
SHBG, CCN2, ADIPOR1, AOC3, USF1, NLRP3, BAX, TIMP2, TSPO, F5, LTB4R, CARD17P, FOXP3, ANGPTL4, RARRES2, MAP9, STAT3, ECE1, CD163, PCLAF, EPHX2, TBXAS1, TP53, ADIPOR2, NOX5,
MYDGF, SMUG1, FGF23, TF, PAPPA, SDC2, PROS1, PPIA, ITGB3, TXN, CD34, ALPL, NCEH1, MSR1, ESR2, INSR, ALPG, ALPP, CCL3, AOC2, GSR, PTGS1, ITGA4, RBP4, APOC2,
VLDLR, BGLAP, CPN1, IL17A, PLIN2, S100A12, HABP2, TXNL4B, GLB1, TNFSF4, SRF, MAPK7, THBS1, NFE2L2, LCN2, PROM1, PDGFRB, CXCL10, CD44, NPY, NAT10, JAK2, NPPC, IRS1, ACE2,
ARL6IP5, SULT2A1, GAS6, DPP4, CXCR2, TGM4, GJA1, S100A8, SGMS2, TNFRSF1A, LEPR, ACAT1, FLT1, UBAP1, UTS2R, IL1RN, PTAFR, CCND1, FASN, SCAP, BMP2, KLF4, PTGDS, LMNA, GOLPH3,
DNAH8, SERPINF2, SP1, CP, IL4, GSTA4, COG1, ITLN1, TIMP3, AHR, SORL1, S100A9, UCP2, HMGA2, DLGAP4, ADAMTS7, TAC1, SMAD2, ALOX12, RELA, C5AR1, CDK2, GSTA1, DDAH2, STAT1,
IRF1, C3, CDC42, CD86, MMP13, CTSK, PTGIS, CSF2, GSTA3, MYH11, ATR, GSTA2, VCL, PLA2G2D, AKR1B1, F11R, GOT1, RAC2, ADM, APOBR, CREB1, CALM1, APLNR, ITGA2, ITGAL,
WRN, HAS2, B3GALT4, CDKN1A, CALM3, CALM2, CCR1, UCP1, CPT1A, ADAM15, NR3C2, PDE4D, PLIN1, IRAK1, LTA4H, CES1, CHD1L, CNR1, DNTT, MMP7, ADAM17, GPIHBP1, CROT, MMP8, RUNX2,
PDE5A, PDZK1, MCAM, CYP8B1, PTGES, CTSB, PNPLA2, PARP1, PPP1R12A, DDR1, CYP1A1, GPANK1, HMGA1, COX5A, GCH1, AMH, CH25H, HIF1A, POU2F3, APOF, CHIT1, GPBAR1, SOCS3, SMPD1, KCNJ13,
CPB2, LY96, SERPINB1, NR3C1, P2RY2, PDGFD, MYLK, MIR145, BSG, NFAT5, LTA, CNR2, PXN, PROCR, CD1D, ACTG1, PRRC2A, LGALS3, CD83, TRIB3, MTOR, ACTB, SCAI, NPPB, TRPC1,
LBP, NR0B2, SORT1, ALOX15B, S1PR2, SLC10A2, MERTK, BCL2L1, PSMC6, LDLRAP1, HADHB, SPARC, GET4, S1PR3, PPIG, SAA2, SMTN, IL20RA, HAMP, GNB3, PSMA7, NR4A1, GPX3, PDGFC, HDC,
NR1I2, OSBP, ADIPOQ, CXCR3, CASP9, WAPL, FPR2, COL14A1, DDIT3, MAZ, FOXO1, SERP1, NPPA, CXCL1, GGT2P, CCR7, SMAD3, PEMT, IGFBP3, ABCG4, CDH13, HAS3, ANGPT1, RAPGEF2, CLU,
KCNN4, ITGB2, CTH, ADGRE1, GHSR, CXCR6, LIPA, REL, SAMD8, ARG1, SAR1A, TTPA, CTSG, EIF2AK3, FGB, CDKN2B, NINJ2, RAP2B, TNFSF10, APCS, KLF10, TGM2, IL33, RAB1B, BMP4,
CCL4, CD59, NPR3, OSM, XBP1, CALD1, CLPS, CD63, TCF7L2, MON2, DGAT1, PRKG1, GJA5, MYH15, ALDH8A1, USP48, ARF3, VEGFB, FURIN, ANGPT2, TBXA2R, HPSE, MAPK9, AXL, GLRX,
TLR1, DDAH1, CASR, HPX, ELN, IRS2, ARHGEF12, CA6, FABP3, INSIG1, GSTM1, PIK3CG, FGF21, TLR3, MMP25, CDK4, ACP3, HAS1, IDO1, TRAF6, FABP2, GCG, ROCK2, SGMS1, DDR2,
CDKN1B, FTO, CD69, MAEA, CES3, SLC2A9, IL1R1, ROCK1, AEBP1, MIR21, TNNI3, CHI3L1, KLF5, GP6, NR1H2, COL18A1, ELP1, STAB1, IL2, AGBL1, S1PR1, PNLIP, IL20RB, VDR, INSIG2,
TFPI2, MPST, GSTT4, MIR146A, GSTT1, CYBB, PLIN5, CNMD, ID3, CTSL, DLL1, PHACTR1, FASLG, CCL21, TNFRSF1B, TOR2A, ABCA2, ZHX2, TIE1, GDF15, MRC1, SYK, ADAMTS3, IRF3, SMPD2,
ACACA, NPC1, GP1BA, CCL19, NR4A3, GAPDH, TNFSF11, PLIN3, PTPN11, RFC2, PLCG1, MFGE8, SELENBP1, ERN1, CYSLTR2, CD80, PLPP3, KAT5, ADAM10, MME, TRPC3, ANGPTL2, PLIN4, MEF2A, CTSC,
THBS4, CASP8, CCL23, ILK, G6PD, CXCL9, LRP1B, IGF1R, ANXA7, TNC, PPARGC1A, CCL7, ADCY2, SELENOS, SQLE, CSK, CYP2J2, ROCK1P1, DNM1, LRP2, CDKN2A, BRAP, PCYOX1, FAT1, EDEM2,
CCL11, MAP3K5, TNFRSF12A, IRAG1, CDKN2A-AS1, SAMD1, CYP11B2, TGFBR1, PRDX6, CTSV, GSTO1, NOXA1, ETV3, KRTAP1-1, KRTAP1-3, INPPL1, TRPC5, HSP90AA1, BMP2K, MARS1, ENPP2, PCSK7, EGFR, LRP6, WDR1,
IKBKB, ATM, MYEF2, ELAVL1, ATIC, VASP, ATF4, FGD1, ADAMTS4, KCNK1, OSBPL9, MEOX2, ACSL1, LRP8, AS3MT, MECOM, CISH, SEC61A2, KLHDC3, PLA2G4A, FEM1A, BEND7, ADCY8, GUSB, TMEM170A,
NEUROD4, TRPV1, SEC61B, SLC9A1, NR5A2, TXNIP, ATF6, LMF1, OSBPL8, LYZ, PRDX5, NFE2, HDAC9, KIF6, MIR221, NTN1, MMD, HSPA1B, OPRK1, NGF, BCL2, FBXL20, IL12B, TIPE2, ATOH1,
SLC17A3, SF1, NEK3, CA8, MEFV, MDH2, RXRA, CRIP2, APOL1, STAT6, PATE1, CARTPT, CNN1, AWAT1, ATG13, HDAC3, HSF1, TGM5, ADD1, LARGE1, KEAP1, FST, LPXN, MDH1, NOTCH1,
CR1, CAMP, GZMB, NOS1AP, CCL8, PIK3C2A, FABP6, RPS6KB1, LYVE1, CXCL2, MAP2K3, H3C13, H3C14, H3C15, MB, GPR135, HPGDS, ECE2, MPP2, KALRN, RNGTT, VKORC1, CTSA, LSR, ADM2,
TMEM18, ANG, F10, NFKBIB, TGFBR2, DGAT2, ESM1, TPM1, SDC4, F12, FDPS, TLR9, TXNL1, SP3, AHCY, LDB2, F9, SP7, ZKSCAN1, PTGDR, MAF, CD276, GLP1R, PRDX1, UBR5,
HDAC5, SPTLC2, HPSE2, ADAMTS1, TNFSF9, FRMD5, TNFSF12, PF4V1, PLA2G6, CYP2C9, PDE1C, KLF3, PRF1, CRYZ, RYR3, ADRB2, OR10K1, LIAS, SIRT2, CEACAM8, ARAP3, PPA2, CEBPB, C1orf105, UBE2Z,
HSD11B1, TLR6, CSRP2, GJC1, DUSP1, WNT5A, BANF2, PTK2B, NOX3, KCNAB2, ADRB3, NPS, MRS2, VARS1, PTPN12, UTS2B, SNF8, STAB2, TGS1, ZNF263, SLC43A3, CSN3, CDH2, OR10A4, GCLM,
RAG2, GCHFR, BCHE, PTPRD, GPR180, LYN, DNMT1, FCGR2A, HSPA1A, G6PC1, IGFBP1, IL1R2, ABO, CHST13, ZC3H12C, KCTD20, TNFSF14, ACADS, POMC, CCN1, GPBP1, CTSD, TAP1, IGHV3-30, MSX2,
PDE1A, TNFRSF4, CSF1R, BEST3, TMEM258, TPST2, ZNF23, CAPN10, EDNRB, HNF1A, CYP27C1, SMPDL3A, ENPP1, TRIB1, FADS2, BRINP3, PIAS1, SPHK1, DNM2, TMBIM1, CAP1, DLL4, HNRNPAB, LTF, GSTM2,
PTPN1, MIR27B, CKLF, FBXO38, C5AR2, CHAC1, GLO1, GPER1, CCN4, SLC17A4, GCAT, MIR222, GPR37L1, HNF4A, RGS2, AGXT2, PRP4K, CAST, FABP5, NFATC1, PALLD, NPC2, RTN3, RHOB, ACOX1,
AGTR2, FBL, AR, SLC6A7, CD14, TLK1, GCLC, CLP1, MMP10, IL19, FGFR1, GPR132, IL22RA1, BHLHE22, SPINK5, ZNF202, MAP1LC3B2, RNF149, CPTP, LYPLA2, CHKA, CD55, ACSM2B, CD209, AAMP,
FGF19, APOBEC1, OGT, VEGFC, PRKD1, NOTCH4, B2M, CMTM7, TIMP4, CTRL, AIF1, IL6ST, FGFR4, IL31RA, PIGC, MIR217, NT5E, TPST1, RPS3A, ZFP36, P2RY13, HLA-C, ABCC6, GPR171, CREG1,
MAP4K5, PDE9A, IRF6, TCTN1, APOL6, MED8, LGALS4, ATG5, PAK1, SNTB2, IL2RA, RGS6, PPARGC1B, LTC4S, CTF1, TNKS, ARHGAP31, CYP4A11, IRX2-DT, HES2, ZNF197, GIP, TBK1, AFG2A, GRK5,
MAN2C1, ANOS1, A2M, CMKLR1, MBD1, DCX, CFAP74, ATG12, GIPR, APOBEC3G, NPEPPS, BAK1, ARRB2, IFT122, WIPF2, ARRB1, APP, COL3A1, COMT
